# PD229187

Organism: Homo sapiens
Source: Probes & Drugs

Targets (9):
- GAA (alpha glucosidase): biochemical pActivity 4.6
- KMT2A (lysine methyltransferase 2A): biochemical pActivity 5.28
- MAPT (microtubule associated protein tau): biochemical pActivity 4.95
- MEN1 (menin 1): biochemical pActivity 5.28
- OGG1 (8-oxoguanine DNA glycosylase): biochemical pActivity 5.14
- POLB (DNA polymerase beta): biochemical pActivity 4.25
- RORC (RAR related orphan receptor C): biochemical pActivity 4.62
- SKA: biochemical pActivity 5.42
- THRB (thyroid hormone receptor beta): biochemical pActivity 4.45
